Natural killer cell, Peripheral blood, Bladder Cancer
Homo sapiens, CellMarker 2.0

Cell Ontology: CL:0000623
Papers: Immunological Hallmarks for Clinical Response to BCG in Bladder Cancer. Frontiers in immunology 2021 (PMID 33584702)
Tissue: Peripheral blood
Condition: Bladder Cancer

Marker genes (1):
- NCAM1 (neural cell adhesion molecule 1): reported as CD56; experiment (PMID 33584702)
